CREM (cAMP responsive element modulator) (part 5 of 6)
Homo sapiens, GTRD 20.06

Method: at least one ChIP-seq meta-cluster of the factor in the promoter, -1000 to +100 bp from the transcription start site

Bound genes, continued:
NRBP1, NRBP2, NRDC, NRDE2, NREP, NRF1, NRG4, NRGN, NRIP1, NRIP3, NRIP3-DT, NRL, NRM, NRP1, NRP2, NRROS, NRSN2, NRSN2-AS1, NRTN, NRXN1, NRXN2, NSA2, NSD2, NSD3, NSDHL,
NSFL1C, NSG2, NSL1, NSMAF, NSMCE1, NSMCE1-DT, NSMCE2, NSMCE3, NSMCE4A, NSMF, NSRP1, NSUN2, NSUN3, NSUN4, NSUN5, NSUN6, NT5C, NT5C3A, NT5DC1, NT5DC2, NT5DC3, NT5DC4, NT5M, NTAN1, NTAN1P3,
NTHL1, NTMT1, NTNG1, NTNG2, NTPCR, NTRK1, NTRK3, NTRK3-AS1, NUB1, NUBP2, NUBPL, NUCB1, NUCB1-AS1, NUCB2, NUCKS1, NUCLEOLIN, NUDC, NUDCD1, NUDCD2, NUDCD3, NUDT1, NUDT12, NUDT13, NUDT16L1, NUDT17,
NUDT18, NUDT19, NUDT19P5, NUDT2, NUDT21, NUDT22, NUDT3, NUDT5, NUDT6, NUDT8, NUDT9, NUF2, NUFIP1, NUFIP2, NUMA1, NUMBL, NUP133, NUP153, NUP155, NUP160, NUP188, NUP205, NUP210, NUP210L, NUP214,
NUP35, NUP37, NUP42, NUP43, NUP50, NUP50-DT, NUP54, NUP58, NUP62, NUP62CL, NUP88, NUP93, NUP93-DT, NUP98, NUS1, NUTF2, NUTM1, NUTM2A-AS1, NUTM2B-AS1, NVL, NWD1, NXF1, NXN, NXPE2, NXPE3,
NXPH4, NXT1, NXT2, OAF, OARD1, OASL, OAT, OAZ1, OAZ3, OBSCN-AS1, OBSL1, OCEL1, OCIAD1, OCRL, ODAD1, ODAD3, ODAD4, ODC1, ODF1, ODF2, ODF2L, ODR4, OFD1, OGA, OGDH,
OGDHL, OGFOD1, OGFOD2, OGFOD3, OGFR, OGFR-AS1, OGG1, OGT, OIP5-AS1, OLA1, OLFM1, OLFM2, OLFML2A, OLFML2B, OLMALINC, OMA1, ONECUT2, OPA1, OPA3, OPLAH, OPN3, OPN4, OPRL1, OPRM1, OR2I1,
OR2Q1P, OR7E14P, OR7E46P, ORAI1, ORAI2, ORC1, ORC2, ORC3, ORC4, ORC5, ORM1, ORM2, ORMDL1, ORMDL2, ORMDL3, OSBP, OSBP2, OSBPL10, OSBPL11, OSBPL3, OSBPL6, OSBPL7, OSBPL8, OSBPL9, OSCAR,
OSCP1, OSER1, OSER1-DT, OSGEPL1, OSGEPL1-AS1, OSGIN1, OSGIN2, OSM, OST4, OSTC, OSTM1, OTUB1, OTUB2, OTUD1, OTUD3, OTUD4, OTUD5, OTUD6B, OTUD6B-AS1, OTUD7A, OTUD7B, OTULIN, OTULIN-DT, OTX1, OVCA2,
OVOL1-AS1, OVOS2P, OXA1L, OXA1L-DT, OXCT1, OXLD1, OXNAD1, OXR1, OXSM, OXSR1, OXTR, P2RX1, P2RX4, P2RX5, P2RX6, P2RY11, P2RY12, P2RY8, P3H2-AS1, P3H3, P3H4, P4HA1, P4HA2, P4HB, P4HTM,
PA2G4, PAAF1, PABIR1, PABIR2, PABIR3, PABPC1, PABPC1L, PABPC4, PABPN1, PACC1, PACRG, PACRGL, PACS1, PACS2, PACSIN1, PACSIN2, PADI2, PADI4, PAF1, PAFAH1B1, PAFAH1B2, PAFAH1B3, PAFAH2, PAG1, PAH,
PAICS, PAIP1, PAIP2, PAIP2B, PAK1, PAK2, PAK4, PALB2, PALD1, PALLD, PALM, PALM3, PALMD, PALS1, PALS2, PAM, PAM16, PAN2, PAN3, PANK1, PANK2, PANK3, PANK4, PANO1, PANX1,
PANX2, PAOX, PAPOLA, PAPOLG, PAPSS1, PAPSS2, PAQR3, PAQR4, PAQR8, PARAIL, PARD6A, PARD6B, PARG, PARGP1, PARK7, PARL, PARM1, PARN, PARP1, PARP10, PARP11, PARP12, PARP16, PARP2, PARP3,
PARP4, PARP6, PARP8, PARPBP, PARS2, PART1, PARVB, PARVG, PASK, PATL1, PATL1-DT, PATL2, PATZ1, PAX6, PAX8, PAX8-AS1, PAX9, PAXBP1, PAXBP1-AS1, PBDC1, PBK, PBLD, PBRM1, PBX1, PBX1-AS1,
PBX2, PBX4, PC, PCAT19, PCBD2, PCBP1, PCBP1-AS1, PCBP2, PCBP4, PCCA, PCCB, PCDH1, PCDH10, PCDH10-DT, PCDH12, PCDH8, PCDHB16, PCDHGA10, PCDHGB1, PCDHGB6, PCDHGB7, PCDHGC3, PCED1A, PCED1B, PCF11,
PCGF1, PCGF2, PCGF3-AS1, PCGF5, PCGF6, PCID2, PCIF1, PCK1, PCK2, PCLAF, PCM1, PCMT1, PCMTD1, PCMTD2, PCNA, PCNP, PCNT, PCNX1, PCNX2, PCNX3, PCNX4, PCNX4-DT, PCOLCE, PCP4, PCSK1,
PCSK4, PCSK6, PCSK6-AS1, PCSK7, PCSK9, PCTP, PCYOX1L, PCYT1A, PDAP1, PDCD1, PDCD10, PDCD11, PDCD1LG2, PDCD2, PDCD2L, PDCD4, PDCD5, PDCD6, PDCD6IP, PDCD6IPP2, PDCD7, PDCL, PDCL3, PDE11A, PDE1B,
PDE3B, PDE4A, PDE4C, PDE4D, PDE4DIPP6, PDE5A, PDE6D, PDE7A, PDE7B, PDE8A, PDE9A, PDF, PDGFB, PDGFRB, PDHA1, PDHB, PDHX, PDIA3, PDIA4, PDIA5, PDIA6, PDIK1L, PDK1, PDK2, PDK3,
PDK4, PDLIM1, PDLIM3, PDLIM4, PDLIM5, PDLIM7, PDP1, PDP2, PDPK1, PDPR, PDPR2P, PDS5A, PDS5B, PDSS1, PDSS2, PDXDC1, PDXDC2P-NPIPB14P, PDXK, PDXP, PDXP-DT, PDZD11, PDZD2, PDZD7, PDZD8, PDZD9,
PDZRN3, PEA15, PEAK1, PEAK3, PEBP1, PECR, PEDS1, PEDS1-UBE2V1, PEF1, PEG3, PELATON, PELI1, PELI3, PELP1, PELP1-DT, PEMT, PEPD, PER1, PER2, PER3, PES1, PET100, PET117, PEX1, PEX10,
PEX11B, PEX11G, PEX12, PEX13, PEX14, PEX19, PEX2, PEX26, PEX3, PEX5, PEX5L-AS2, PEX6, PEX7, PFAS, PFDN1, PFDN2, PFDN4, PFDN5, PFDN6, PFKFB2, PFKFB3, PFKFB3-AS1, PFKFB4, PFKL, PFKM,
PFN1, PFN3, PFN4, PGAM1, PGAM5, PGAP1, PGAP2, PGAP4, PGBD1, PGBD2, PGBD4, PGBD5, PGC, PGD, PGGT1B, PGK1, PGLS, PGLS-DT, PGM2, PGM2L1, PGM3, PGM5P2, PGP, PGPEP1, PGRMC1,
PGRMC2, PGS1, PHACTR1, PHACTR2, PHACTR3, PHACTR4, PHAF1, PHAX, PHB1, PHB2, PHC1, PHC2, PHC3, PHETA1, PHF1, PHF10, PHF11, PHF12, PHF13, PHF14, PHF19, PHF2, PHF20, PHF20L1, PHF21A,
PHF23, PHF24, PHF3, PHF5A, PHF6, PHF7, PHF8, PHIP, PHKA2, PHKB, PHKG2, PHLDA1, PHLDA2, PHLDB1, PHLDB3, PHLPP1, PHOSPHO1, PHOSPHO2, PHPT1, PHRF1, PHTF1, PHTF2, PHYH, PHYHIP, PHYKPL,
PI16, PI4K2A, PI4K2B, PI4KA, PI4KB, PIAS1, PIAS2, PIAS4, PIBF1, PICALM, PICK1, PICSAR, PIDD1, PIERCE1, PIERCE2, PIEZO1, PIF1, PIGA, PIGB, PIGBOS1, PIGC, PIGF, PIGG, PIGH, PIGK,
PIGL, PIGM, PIGN, PIGO, PIGO-AS1, PIGP, PIGQ, PIGS, PIGT, PIGU, PIGV, PIGW, PIGX, PIGZ, PIH1D1, PIH1D2, PIK3AP1, PIK3C2A, PIK3C2B, PIK3C3, PIK3CA, PIK3CA-DT, PIK3IP1, PIK3R1, PIK3R2,
PIK3R3, PIK3R4, PIK3R5, PIKFYVE, PILRA, PIM1, PIM2, PIM3, PIN1, PIN1-DT, PIN4, PINK1, PINX1, PIP4K2A, PIP4K2B, PIP4K2C, PIP4P1, PIP4P2, PIP5K1A, PIP5K1B, PIP5K1C, PIP5KL1, PIPOX, PIR, PISD,
PITHD1, PITPNA, PITPNA-AS1, PITPNB, PITPNC1, PITPNM1, PITPNM3, PITRM1, PITX1, PIWIL2, PIWIL4, PJA1, PJA2, PJVK, PKD1, PKD1L2, PKD1P6, PKD2L2, PKDCC, PKHD1L1, PKIA, PKIB, PKIG, PKM, PKMYT1,
PKN1, PKN2, PKNOX1, PKP2, PKP4, PLA2G12A, PLA2G15, PLA2G4C, PLA2G4D, PLA2G4E-AS1, PLA2G6, PLAA, PLAAT2, PLAAT3, PLAAT5, PLAC8, PLAG1, PLAGL2, PLAT, PLAU, PLAUR, PLBD1, PLBD2, PLCD1, PLCD3,
PLCG1, PLCH1, PLCL1, PLCL2, PLCXD1, PLCXD2, PLD1, PLD3, PLD6, PLEC, PLEKHA1, PLEKHA3, PLEKHA4, PLEKHA5, PLEKHA8, PLEKHA8P1, PLEKHB1, PLEKHB2, PLEKHF1, PLEKHF2, PLEKHG1, PLEKHG2, PLEKHG4, PLEKHG5, PLEKHH1,
PLEKHH2, PLEKHH3, PLEKHJ1, PLEKHM1, PLEKHM1P1, PLEKHM2, PLEKHM3, PLEKHN1, PLEKHO1, PLEKHO2, PLG, PLGRKT, PLIN3, PLK1, PLK2, PLK3, PLK4, PLOD2, PLOD3, PLP2, PLPBP, PLPP5, PLPP6, PLPP7, PLPPR1,
PLRG1, PLS1, PLSCR1, PLSCR2, PLSCR3, PLSCR4, PLTP, PLXDC1, PLXNB1, PLXNB3, PLXNC1, PM20D2, PMAIP1, PMCH, PMEL, PMEPA1, PMFBP1, PMM1, PMP22, PMPCA, PMPCB, PMS1, PMS2, PMS2CL, PMS2P3,
PMS2P4, PMVK, PNCK, PNISR, PNKD, PNKP, PNMA1, PNMA8A, PNMA8C, PNMT, PNN, PNO1, PNOC, PNPLA2, PNPLA3, PNPLA4, PNPLA6, PNPLA7, PNPLA8, PNPO, PNPT1, PNRC1, PNRC1-DT, PNRC2, POC1A,
POC1B-GALNT4, POC5, PODXL2, POFUT1, POFUT2, POFUT3, POFUT4, POGK, POGLUT2, POGLUT3, POGZ, POLA1, POLA2, POLB, POLD1, POLD2, POLD3, POLD4, POLDIP2, POLDIP3, POLE, POLE2, POLE3, POLE4, POLG,
POLG-DT, POLG2, POLH, POLI, POLK, POLL, POLM, POLN, POLQ, POLR1A, POLR1B, POLR1C, POLR1E, POLR1F, POLR1G, POLR1H, POLR1HASP, POLR2B, POLR2C, POLR2D, POLR2E, POLR2F, POLR2F-AS1, POLR2G, POLR2H,
POLR2I, POLR2J, POLR2J3-UPK3BL2, POLR2J4, POLR2K, POLR2L, POLR2M, POLR3A, POLR3B, POLR3C, POLR3D, POLR3E, POLR3F, POLR3G, POLR3GL, POLR3H, POLR3K, POLRMT, POM121, POM121C, POMGNT1, POMGNT2, POMK, POMP, POMT1,
POMT2, POMZP3, PON2, PON3, POP1, POP4, POP5, POP7, POPDC2, POR, PORCN, PORCN-DT, POT1, POU2AF1, POU2F1, POU2F2, POU3F1, POU3F2, POU4F1, POU6F1, POU6F2, PPA2, PPAN, PPAN-P2RY11, PPARD,
PPARG, PPARGC1A, PPARGC1B, PPAT, PPCDC, PPCS, PPDPF, PPEF1, PPFIA1, PPFIA3, PPFIA4, PPFIBP1, PPFIBP2, PPHLN1, PPIA, PPIAP30, PPIAP68, PPIB, PPID, PPIE, PPIF, PPIG, PPIH, PPIL2, PPIL3,
PPIL4, PPIL6, PPIP5K2, PPM1A, PPM1B, PPM1D, PPM1E, PPM1F, PPM1G, PPM1H, PPM1K, PPM1K-DT, PPM1L, PPM1N, PPME1, PPOX, PPP1CA, PPP1CB, PPP1CC, PPP1R10, PPP1R11, PPP1R12A, PPP1R12B, PPP1R12C, PPP1R13B,
PPP1R13B-DT, PPP1R13L, PPP1R14A, PPP1R14B, PPP1R15A, PPP1R15B, PPP1R16A, PPP1R16B, PPP1R2, PPP1R21, PPP1R2C, PPP1R35, PPP1R37, PPP1R3B, PPP1R3D, PPP1R3E, PPP1R3F, PPP1R42, PPP1R7, PPP1R8, PPP1R9B, PPP2CA, PPP2CB, PPP2R1A, PPP2R1B,
PPP2R2A, PPP2R2D, PPP2R3B, PPP2R3C, PPP2R5A, PPP2R5B, PPP2R5C, PPP2R5CP, PPP2R5D, PPP2R5E, PPP3CB, PPP3CB-AS1, PPP3CC, PPP3R1, PPP4C, PPP4R1, PPP4R2, PPP4R3A, PPP4R3B, PPP4R3B-DT, PPP5C, PPP5D1P, PPP6C, PPP6R1, PPP6R2,
PPP6R3, PPRC1, PPT1, PPT2, PPT2-EGFL8, PPTC7, PPWD1, PQBP1, PRADC1, PRAF2, PRAG1, PRAME, PRAME-AS, PRANCR, PRC1, PRCC, PRCP, PRDM1, PRDM10, PRDM11, PRDM2, PRDM4, PRDM8, PRDX1, PRDX2,
PRDX3, PRDX4, PRDX5, PRDX6, PREB, PRECSIT, PRELID1, PRELID2, PRELID3A, PRELID3B, PREPL, PREX1, PRH1, PRH1-PRR4, PRICKLE1, PRICKLE2, PRICKLE3, PRIM1, PRIM2, PRIMPOL, PRKAA1, PRKAB1, PRKAB1-AS1, PRKAB2, PRKACA,
PRKACB, PRKAG1, PRKAG2, PRKAR1A, PRKAR1B, PRKAR1B-AS1, PRKAR2A, PRKAR2A-AS1, PRKAR2B, PRKCA, PRKCB, PRKCD, PRKCE, PRKCH, PRKCI, PRKCSH, PRKCZ, PRKD1, PRKD2, PRKDC, PRKG1-AS1, PRKN, PRKRA, PRKRIP1, PRLR,
PRMT1, PRMT2, PRMT2IP, PRMT3, PRMT5, PRMT5-DT, PRMT6, PRMT7, PRMT9, PRND, PRO1804, PROCA1, PROM2, PRORP, PROS1, PROSER1, PROSER2, PROSER3, PROX1, PROX1-AS1, PRP4K, PRPF18, PRPF19, PRPF3, PRPF31,
PRPF38A, PRPF38B, PRPF4, PRPF40A, PRPF40B, PRPF6, PRPF8, PRPS1, PRPSAP1, PRPSAP2, PRR11, PRR13, PRR14, PRR14L, PRR16, PRR19, PRR3, PRR4, PRR5, PRR5L, PRRC1, PRRC2A, PRRC2B, PRRC2C, PRRG2,
PRRT1, PRRT2, PRRT3, PRSS12, PRSS16, PRSS27, PRSS30P, PRSS40A, PRSS51, PRUNE1, PRUNE2, PRX, PRXL2A, PRXL2B, PRXL2C, PSAP, PSAT1, PSCA, PSD, PSD4, PSEN1, PSEN2, PSENEN, PSIP1, PSKH1,
PSMA1, PSMA2, PSMA3, PSMA3-AS1, PSMA4, PSMA5, PSMA6, PSMA7, PSMB1, PSMB10, PSMB3, PSMB4, PSMB5, PSMB6, PSMB7, PSMB8, PSMB8-AS1, PSMB9, PSMC1, PSMC2, PSMC3, PSMC3IP, PSMC4, PSMC5, PSMC6,
PSMD1, PSMD10, PSMD11, PSMD12, PSMD13, PSMD14, PSMD14-DT, PSMD2, PSMD3, PSMD4, PSMD5, PSMD6, PSMD7, PSMD7-DT, PSMD8, PSMD9, PSME3, PSME3IP1, PSME4, PSMF1, PSMG1, PSMG2, PSMG3, PSMG3-AS1, PSMG4,
PSORS1C1, PSPH, PSRC1, PSTK, PSTPIP1, PSTPIP2, PTAFR, PTAR1, PTBP1, PTBP2, PTBP3, PTCD1, PTCD2, PTCD3, PTCH1, PTDSS1, PTDSS2, PTEN, PTGDS, PTGER2, PTGER4, PTGES2, PTGES2-DT, PTGES3, PTGES3L,
PTGES3L-AARSD1, PTGR3, PTK2, PTK2B, PTK6, PTK7, PTMA, PTOV1, PTOV1-AS1, PTP4A1, PTP4A2, PTP4A3, PTPA, PTPDC1, PTPMT1, PTPN1, PTPN11, PTPN12, PTPN14, PTPN18, PTPN2, PTPN21, PTPN22, PTPN23, PTPN23-DT,
PTPN4, PTPN6, PTPN7, PTPRA, PTPRC, PTPRF, PTPRG-AS1, PTPRH, PTPRK, PTPRM, PTPRN, PTPRN2, PTPRS, PTPRU, PTRH1, PTRH2, PTRHD1, PTS, PTTG1, PUDP, PUF60, PUM1, PUM2, PUM3, PURA,
PURB, PURG, PUS1, PUS10, PUS3, PUS7, PUS7L, PUSL1, PVALB, PVT1, PWP1, PWP2, PWWP2A, PWWP2B, PWWP3A, PXK, PXMP2, PXMP4, PXN, PXN-AS1, PXT1, PXYLP1, PYCR1, PYCR2, PYCR3,
PYGB, PYGM, PYGO2, PYM1, PYROXD1, PYROXD2, PYURF, QARS1, QKI, QNG1, QPCTL, QRFP, QRICH1, QRSL1, QSER1, QSOX1, QSOX2, QTGAL, QTMAN, QTRT1, QTRT2, R3HCC1, R3HCC1L, R3HDM1, R3HDM2,
R3HDM2-DT, R3HDM4, R3HDML-AS1, RAB10, RAB11A, RAB11B, RAB11B-AS1, RAB11FIP1, RAB11FIP2, RAB11FIP3, RAB11FIP4, RAB11FIP5, RAB12, RAB13, RAB17, RAB17-DT, RAB18, RAB1A, RAB1B, RAB21, RAB22A, RAB24, RAB25, RAB26, RAB27A,
RAB28, RAB29, RAB2A, RAB2B, RAB30, RAB30-DT, RAB31, RAB33B, RAB33B-AS1, RAB35, RAB35-AS1, RAB36, RAB37, RAB39A, RAB39B, RAB3A, RAB3C, RAB3D, RAB3GAP1, RAB3GAP2, RAB3IL1, RAB3IP, RAB3IP-DT, RAB40B, RAB40C,
RAB4A, RAB4A-AS1, RAB4B, RAB5A, RAB5B, RAB5C, RAB5IF, RAB6A, RAB6C-AS1, RAB7A, RAB8A, RAB8B, RABAC1, RABEP1, RABEP2, RABEPK, RABGAP1, RABGAP1L, RABGAP1L-DT, RABGEF1, RABGGTA, RABGGTB, RABL2B, RABL3, RABL6,
RAC2, RAC3, RACGAP1, RACK1, RAD1, RAD17, RAD18, RAD21, RAD23A, RAD23B, RAD50, RAD51, RAD51-AS1, RAD51AP1, RAD51B, RAD51C, RAD51D, RAD52, RAD54B, RAD54L, RAD9A, RAD9B, RADIL, RADX, RAE1,
RAET1K, RAET1M, RAF1, RAG1, RAI1, RAI14, RALA, RALB, RALBP1, RALGAPA1, RALGAPA2, RALGDS, RALGPS1, RALGPS2, RALY, RAMAC, RAMACL, RAMP1, RAN, RANBP1, RANBP10, RANBP2, RANBP3, RANBP3-DT, RANBP6,
RANBP9, RANGAP1, RAP1A, RAP1B, RAP1GAP, RAP2A, RAP2B, RAP2C, RAP2C-AS1, RAPGEF1, RAPGEF3, RAPGEF6, RAPGEFL1, RAPH1, RARA, RARA-AS1, RARB, RARS1, RARS2, RASAL1, RASAL2, RASAL2-AS1, RASD1, RASGEF1B, RASGEF1C,
RASGRF1, RASGRF1-AS1, RASGRP1, RASGRP2, RASGRP3, RASGRP4, RASIP1, RASL10B, RASSF1, RASSF1-AS1, RASSF2, RASSF3, RASSF3-AS1, RASSF4, RASSF5, RASSF7, RASSF8, RASSF8-AS1, RAVER1, RAVER2, RB1, RB1-DT, RB1CC1, RBAK, RBAK-RBAKDN,
RBBP4, RBBP5, RBBP6, RBBP7, RBBP8, RBBP9, RBCK1, RBFA, RBFOX2, RBIS, RBKS, RBL1, RBL2, RBM10, RBM12, RBM12B, RBM14, RBM14-RBM4, RBM15, RBM15-AS1, RBM15B, RBM17, RBM18, RBM19, RBM22,
RBM23, RBM25, RBM26, RBM26-AS1, RBM27, RBM27-POU4F3, RBM28, RBM3, RBM33, RBM33-DT, RBM38, RBM39, RBM4, RBM41, RBM42, RBM45, RBM47, RBM48, RBM4B, RBM5, RBM6, RBM7, RBM8A, RBMS2, RBMX,
RBMX2, RBMXL1, RBMXL3, RBP1, RBP4, RBPJ, RBPJL, RBSN, RBX1, RC3H1, RC3H1-DT, RC3H2, RCAN1, RCBTB2, RCC1, RCC1L, RCC2, RCC2-AS1, RCCD1, RCE1, RCHY1, RCL1, RCN1, RCN3, RCOR1,
RCOR2, RCOR3, RDH10, RDH10-AS1, RDH11, RDH13, RDH14, RDUR, RDX, RECQL, RECQL4, RECQL5, REDIC1, REEP4, REEP5, REEP6, REG4, REL, REL-DT, RELA, RELB, RELCH, RELL1, RELL2, RELN,
RELT, REM2, REN, RENBP, REPIN1, REPS1, REPS2, RER1, RERE, RERG, RESF1, RESP18, REST, RETREG2, RETREG3, RETSAT, REV1, REV3L, REX1BD, REXO1, REXO2, REXO4, REXO5, RF02164, RFC1,
RFC2, RFC3, RFC4, RFC5, RFESD, RFFL, RFK, RFNG, RFPL2, RFPL3S, RFT1, RFWD3, RFX1, RFX2, RFX3, RFX5, RFX5-AS1, RFX7, RFXANK, RFXAP, RGCC, RGL1, RGL2, RGL4, RGMA,
RGMB, RGMB-AS1, RGP1, RGPD8, RGS1, RGS12, RGS14, RGS16, RGS19, RGS2, RGS20, RGS3, RGS5, RGS9, RGS9BP, RHAG, RHBDD1, RHBDD2, RHBDD3, RHBDF1, RHBDF2, RHBDL1, RHCE, RHD, RHEB,
RHEBL1, RHEX, RHNO1, RHOBTB1, RHOBTB2-AS1, RHOBTB3, RHOC, RHOF, RHOG, RHOH, RHOQ, RHOT1, RHOT2, RHOXF1-AS1, RHPN1, RHPN1-AS1, RHPN2, RIBC1, RIC1, RIC8A, RIC8B, RICTOR, RIDA, RIF1, RIIAD1,
RILP, RILPL2, RIMOC1, RIN1, RIN2, RIN3, RING1, RINL, RINT1, RIOK1, RIOK2, RIOK3, RIOX1, RIOX2, RIPK1, RIPK2, RIPK4, RIPOR1, RIPOR2, RIT1, RITA1, RLF, RLIG1, RLIM, RMC1,
RMDN1, RMDN3, RMI1, RMI2, RMND1, RMND5A, RMND5B, RMP24, RMP64, RN7SK, RN7SKP107, RN7SKP114, RN7SKP116, RN7SKP119, RN7SKP127, RN7SKP141, RN7SKP168, RN7SKP175, RN7SKP192, RN7SKP241, RN7SKP270, RN7SKP4, RN7SKP50, RN7SKP9, RN7SKP91,
RN7SL1, RN7SL108P, RN7SL121P, RN7SL160P, RN7SL172P, RN7SL2, RN7SL3, RN7SL337P, RN7SL346P, RN7SL363P, RN7SL36P, RN7SL371P, RN7SL38P, RN7SL443P, RN7SL446P, RN7SL473P, RN7SL521P, RN7SL525P, RN7SL621P, RN7SL672P, RN7SL679P, RN7SL684P, RN7SL688P, RN7SL692P, RN7SL698P,
RN7SL736P, RN7SL784P, RN7SL832P, RN7SL836P, RNA5SP122, RNA5SP146, RNA5SP152, RNA5SP158, RNA5SP174, RNA5SP20, RNA5SP21, RNA5SP237, RNA5SP242, RNA5SP243, RNA5SP283, RNA5SP324, RNA5SP404, RNA5SP481, RNA5SP490, RNA5SP493, RNA5SP528, RNA5SP60, RNA5SP71, RNA5SP89, RNA5SP96,
RNASE4, RNASE6, RNASEH1, RNASEH1-DT, RNASEH2A, RNASEH2B, RNASEH2C, RNASEK, RNASEK-C17orf49, RNASEL, RNASET2, RND1, RND2, RND3, RNF10, RNF103, RNF103-CHMP3, RNF11, RNF111, RNF113A, RNF113B, RNF114, RNF115, RNF121, RNF122,
RNF123, RNF126, RNF13, RNF130, RNF138, RNF139, RNF139-DT, RNF14, RNF141, RNF145, RNF146, RNF149, RNF150, RNF157, RNF157-AS1, RNF166, RNF168, RNF169, RNF181, RNF185, RNF186-AS1, RNF187, RNF19A, RNF19B, RNF2,
RNF20, RNF207, RNF212, RNF213, RNF213-AS1, RNF214, RNF215, RNF216, RNF216P1, RNF217, RNF220, RNF222, RNF227, RNF24, RNF25, RNF26, RNF32, RNF32-DT, RNF34, RNF38, RNF4, RNF40, RNF41, RNF43, RNF44,
RNF5, RNF6, RNF7, RNF8, RNFT1, RNFT1-DT, RNFT2, RNGTT, RNH1, RNMT, RNPC3, RNPC3-DT, RNPEPL1, RNPS1, RNU1-1, RNU1-108P, RNU1-119P, RNU1-19P, RNU1-2, RNU1-38P, RNU1-78P, RNU1-8P, RNU11, RNU12, RNU2-17P,
RNU2-2, RNU2-34P, RNU2-37P, RNU2-63P, RNU2-6P, RNU4-1, RNU4-2, RNU4-38P, RNU4-65P, RNU4-83P, RNU4-86P, RNU4ATAC, RNU5A-1, RNU5A-8P, RNU5B-1, RNU5B-4P, RNU5D-1, RNU5E-1, RNU5E-4P, RNU5F-1, RNU6-1, RNU6-1013P, RNU6-1055P, RNU6-107P, RNU6-1096P,
RNU6-1160P, RNU6-1216P, RNU6-1219P, RNU6-1262P, RNU6-1276P, RNU6-1301P, RNU6-1309P, RNU6-169P, RNU6-189P, RNU6-193P, RNU6-2, RNU6-218P, RNU6-230P, RNU6-237P, RNU6-271P, RNU6-327P, RNU6-354P, RNU6-599P, RNU6-610P, RNU6-638P, RNU6-678P, RNU6-707P, RNU6-745P, RNU6-797P, RNU6-821P,
RNU6-859P, RNU6-880P, RNU6-9, RNU6-92P, RNU6-951P, RNU6ATAC, RNU7-1, RNU7-124P, RNU7-27P, RNU7-30P, RNU7-60P, RNVU1-14, RNVU1-15, RNVU1-18, RNVU1-19, RNVU1-2, RNVU1-21, RNVU1-22, RNVU1-23, RNVU1-27, RNVU1-28, RNVU1-2A, RNVU1-3, RNVU1-31, RNVU1-4,
RNVU1-6, RNY1, RNY1P10, RNY3, RNY3P11, RNY4P10, RO60, ROBO3, ROCK1, ROCK1P1, ROCK2, ROM1, ROMO1, ROPN1L, RORA, RORA-AS1, RP2, RP9, RP9P, RPA1, RPA2, RPA3, RPAIN, RPAP1, RPAP2,
RPAP3, RPE, RPF1, RPF2, RPGR, RPGRIP1, RPGRIP1L, RPH3A, RPH3AL, RPIA, RPL10, RPL10A, RPL10P15, RPL11, RPL12, RPL12P3, RPL12P49, RPL13, RPL13A, RPL13P5, RPL14, RPL15, RPL17, RPL17-C18orf32, RPL17P41,
RPL18, RPL18A, RPL19, RPL21, RPL21P25, RPL21P43, RPL21P92, RPL22, RPL22L1, RPL23, RPL23A, RPL23AP21, RPL23AP77, RPL23AP79, RPL23AP82, RPL24, RPL26, RPL26L1, RPL26L1-AS1, RPL27, RPL27A, RPL28, RPL29, RPL29P34, RPL3,
RPL30, RPL30P12, RPL31, RPL31P29, RPL32, RPL32P23, RPL32P27, RPL32P3, RPL34, RPL34-DT, RPL35, RPL35A, RPL35AP17, RPL35P5, RPL36, RPL36A, RPL36A-HNRNPH2, RPL36AL, RPL37, RPL37A, RPL37A-DT, RPL38, RPL39, RPL39L, RPL4,
RPL41, RPL4P6, RPL5, RPL6, RPL7, RPL7A, RPL7AP60, RPL7AP74, RPL7AP83, RPL7L1, RPL7L1P8, RPL7P3, RPL7P30, RPL7P50, RPL8, RPL9, RPL9P14, RPLP0, RPLP1, RPLP2, RPN1, RPN2, RPP14, RPP21, RPP25L,
RPP30, RPP38, RPP38-DT, RPP40, RPPH1, RPRD1A, RPRD1B, RPRD2, RPS10, RPS10-NUDT3, RPS11, RPS13, RPS15, RPS15A, RPS15AP29, RPS15AP5, RPS16, RPS17, RPS18, RPS19, RPS19BP1, RPS2, RPS20, RPS20P28, RPS21,
RPS21-DT, RPS23, RPS24, RPS25, RPS26, RPS26P59, RPS27, RPS27A, RPS27L, RPS28, RPS29, RPS2P36, RPS3, RPS3A, RPS3AP18, RPS4X, RPS4XP16, RPS4Y1, RPS5, RPS6, RPS6KA1, RPS6KA2, RPS6KA2-IT1, RPS6KA3, RPS6KA5,
RPS6KB1, RPS6KB2, RPS6KL1, RPS6P17, RPS7, RPS8, RPS9, RPSA, RPSAP31, RPSAP74, RPTOR, RPUSD1, RPUSD2, RPUSD3, RPUSD4, RRAD, RRAGA, RRAGB, RRAGC, RRAGC-DT, RRAS, RRAS2, RREB1, RRM1, RRM2,
RRM2B, RRN3, RRP1, RRP12, RRP15, RRP1B, RRP36, RRP7A, RRP7BP, RRP8, RRP9, RRS1, RRS1-DT, RSAD1, RSBN1, RSBN1L, RSF1, RSL1D1, RSL24D1, RSPH1, RSPH1-DT, RSPH14, RSPH3, RSPO2, RSPRY1,
RSRC1, RSRC2, RSRP1, RSU1, RTBDN-AS1, RTCA, RTEL1, RTEL1-TNFRSF6B, RTF1, RTF2, RTKN, RTL10, RTL6, RTL8A, RTL8C, RTN2, RTN3, RTN4, RTN4IP1, RTN4R, RTRAF, RTTN, RUBCN, RUBCNL, RUFY1,
RUFY2, RUMY1, RUMY2, RUNDC1, RUNDC3A, RUNX1T1, RUNX3, RUSC1, RUSC2, RUSF1, RUSF1-DT, RUVBL1, RUVBL1-AS1, RUVBL2, RWDD1, RWDD2A, RWDD2B, RWDD4, RXFP3, RXRA, RXRB, RXYLT1, RYR1, S100A11, S100A13,
S100A14, S100A16, S100A2, S100P, S100PBP, S100Z, S1PR2, SAA4, SAAL1, SAC3D1, SACK1A, SACK1D, SACK1E, SACK1F, SACK1G, SACK1H, SACM1L, SACS, SAE1, SAFB, SAFB2, SAG, SAILR, SAMD11, SAMD12,
SAMD13, SAMD14, SAMD3, SAMD4A, SAMD4B, SAMD8, SAMHD1, SAMM50, SAMMSON, SAMSN1, SAMSN1-AS1, SAMTOR, SANBR, SAP130, SAP18, SAP18P1, SAP30, SAP30-DT, SAP30BP, SAP30L, SAP30L-AS1, SAPCD2, SAR1A, SAR1B, SARAF,
SARDH, SARM1, SARS2, SART1, SART3, SASS6, SAT1, SAT1-DT, SAT2, SATB2, SATB2-AS1, SATL1, SAV1, SAXO1, SAXO2, SAXO4, SAXO5, SAXO6, SAYSD1, SBDS, SBDSP1, SBF1, SBF2, SBF2-AS1, SBNO1,
SBNO2, SC5D, SCAANT1, SCAF1, SCAF11, SCAF4, SCAF8, SCAI, SCAMP1, SCAMP1-AS1, SCAMP2, SCAMP3, SCAMP4, SCAMP5, SCAND1, SCAND3, SCAND3-AS1, SCAP, SCARB1, SCARB2, SCARF1, SCARNA16, SCARNA2, SCAT1, SCAT2,
SCAT8, SCFD1, SCFD2, SCG2, SCG3, SCG5, SCG5-AS1, SCGN, SCIN, SCIRT, SCLT1, SCLY, SCMH1, SCMH1-DT, SCML1, SCN1B, SCN3B, SCN4B, SCN7A, SCN8A, SCN9A, SCNN1A, SCNN1D, SCNN1G, SCO1,
SCO2, SCOC, SCP2, SCRIB, SCRN2, SCRN3, SCRT1, SCRT2, SCTR-AS1, SCUBE1, SCUBE1-AS1, SCYL1, SCYL2, SCYL2P1, SCYL3, SDAD1, SDAD1P1, SDC1, SDC4, SDCBP, SDCBP2, SDCBP2-AS1, SDCCAG8, SDE2, SDF2,
SDF2L1, SDF4, SDHAF1, SDHAF2, SDHAF3, SDHAP1, SDHAP2, SDHAP3, SDHB, SDHC, SDHD, SDK1, SDR39U1, SDR42E1, SDSL, SEC11A, SEC11C, SEC13, SEC14L1, SEC14L2, SEC14L5, SEC1P, SEC22A, SEC22B, SEC22C,
SEC23A, SEC23A-AS1, SEC23B, SEC23IP, SEC24A, SEC24B, SEC24B-AS1, SEC24C, SEC24D, SEC31A, SEC61A1, SEC61A2, SEC61B, SEC61G, SEC61G-DT, SEC62, SEC63, SECISBP2, SECISBP2L, SECTM1, SEH1L, SEL1L, SELENOF, SELENOH, SELENOI,
SELENOK, SELENOM, SELENOO, SELENOP, SELENOS, SELENOW, SELPLG, SEM1, SEMA3B, SEMA3C, SEMA3F, SEMA3G, SEMA4B, SEMA4C, SEMA4D, SEMA4F, SEMA6A, SEMA7A, SENP1, SENP2, SENP3, SENP5, SENP6, SENP8, SEPHS1,
SEPSECS, SEPTIN1, SEPTIN10, SEPTIN11, SEPTIN2, SEPTIN4, SEPTIN5, SEPTIN6, SEPTIN7, SEPTIN7-DT, SEPTIN7P1, SEPTIN7P11, SEPTIN7P13, SEPTIN7P2, SEPTIN7P9, SEPTIN8, SEPTIN9, SEPTIN9-DT, SERBP1, SERF2, SERGEF, SERHL, SERINC1, SERINC3, SERINC4,
SERINC5, SERP1, SERPINA10, SERPINA11, SERPINA12, SERPINA7, SERPINB1, SERPINB10, SERPINB2, SERPINB6, SERPINB8, SERPINE1, SERPINF1, SERPINH1, SERPINI1, SERTAD1, SERTAD2, SERTAD3, SERTAD3-AS1, SERTAD4, SESN1, SESN2, SESN3, SET, SETBP1,
SETD1A, SETD2, SETD3, SETD5, SETD6, SETD9, SETDB1, SETDB2, SETMAR, SETX, SEZ6, SEZ6L2, SF1, SF3A1, SF3A2, SF3A3, SF3B1, SF3B2, SF3B3, SF3B4, SF3B5, SF3B6, SFI1, SFMBT1, SFMBT2,
SFN, SFPQ, SFR1, SFSWAP, SFT2D1, SFT2D3, SFTA2, SFXN1, SFXN2, SFXN3, SFXN5, SGF29, SGIP1, SGK1, SGK3, SGMS1, SGO1, SGO2, SGPL1, SGPP1, SGPP2, SGSM1, SGSM2, SGSM3, SGTA,
SGTB, SH2B1, SH2B2, SH2B3, SH2D2A, SH2D3A, SH2D3C, SH2D4A, SH2D5, SH2D6, SH2D7, SH3BGRL2, SH3BGRL3, SH3BP1, SH3BP2, SH3BP5, SH3BP5-AS1, SH3BP5L, SH3D19, SH3GL1, SH3GL3, SH3GLB1, SH3GLB2, SH3KBP1, SH3PXD2A,
SH3RF1, SH3RF2, SH3TC1, SH3YL1, SHANK2, SHARPIN, SHB, SHBG, SHC1, SHC4, SHCBP1, SHF, SHFL, SHH, SHISA3, SHISA5, SHISA7, SHKBP1, SHLD1, SHLD2, SHLD3, SHMT1, SHOC2, SHPK, SHPRH,
SHQ1, SHROOM1, SIAE, SIAH1, SIAH2, SIDT1, SIDT2, SIGIRR, SIGLEC17P, SIGLEC6, SIK2, SIK3, SIKE1, SIL1, SIN3A, SIN3B, SINHCAF, SIPA1, SIPA1L1, SIPA1L3, SIRAL1, SIRAL2, SIRLNT, SIRPB3P, SIRPG-AS1,
SIRT1, SIRT2, SIRT3, SIRT6, SIVA1, SIX1, SIX4, SIX5, SKA1, SKA2, SKA3, SKAP1, SKAP2, SKI, SKIC2, SKIC3, SKIC8, SKIDA1, SKIL, SKOR2, SKP1, SKP2, SLAIN1, SLAMF7, SLAMF9,
SLBP, SLC10A3, SLC10A7, SLC11A2, SLC12A5, SLC12A5-AS1, SLC12A6, SLC12A8, SLC12A9, SLC14A1, SLC14A2, SLC15A3, SLC15A4, SLC16A1, SLC16A11, SLC16A3, SLC16A6, SLC17A1, SLC17A5, SLC17A7, SLC17A9, SLC18B1, SLC19A1, SLC19A2, SLC1A4,
SLC1A5, SLC20A1, SLC20A2, SLC22A11, SLC22A15, SLC22A17, SLC22A23, SLC22A31, SLC22A4, SLC22A5, SLC22A9, SLC23A1, SLC24A1, SLC25A1, SLC25A10, SLC25A12, SLC25A13, SLC25A15, SLC25A16, SLC25A19, SLC25A20, SLC25A21-AS1, SLC25A23, SLC25A25, SLC25A26,
SLC25A28, SLC25A29, SLC25A3, SLC25A32, SLC25A33, SLC25A36, SLC25A37, SLC25A38, SLC25A39, SLC25A4, SLC25A40, SLC25A42, SLC25A44, SLC25A45, SLC25A46, SLC25A48, SLC25A5, SLC25A5-AS1, SLC25A51, SLC25A53, SLC25A6, SLC26A1, SLC26A11, SLC26A2, SLC26A6,
SLC27A1, SLC27A4, SLC27A5, SLC28A2-AS1, SLC29A1, SLC29A2, SLC2A1, SLC2A1-DT, SLC2A11, SLC2A12, SLC2A13, SLC2A14, SLC2A2, SLC2A3, SLC2A4, SLC2A4RG, SLC2A5, SLC2A6, SLC2A8, SLC2A9, SLC2A9-AS1, SLC30A1, SLC30A5, SLC30A6, SLC30A6-DT,
SLC30A7, SLC30A9, SLC31A1, SLC31A2, SLC33A1, SLC33A2, SLC34A1, SLC35A1, SLC35A2, SLC35A3, SLC35A4, SLC35A5, SLC35B1, SLC35B2, SLC35B3, SLC35B4, SLC35C1, SLC35D1, SLC35E1, SLC35E2B, SLC35E3, SLC35F2, SLC35F3, SLC35F5, SLC35F6,
SLC35G1, SLC35G2, SLC35H1, SLC36A1, SLC36A4, SLC37A2, SLC37A3, SLC37A4, SLC38A1, SLC38A10, SLC38A11, SLC38A12, SLC38A2, SLC38A2-AS1, SLC38A4-AS1, SLC38A5, SLC38A6, SLC38A7, SLC38A9, SLC39A1, SLC39A10, SLC39A11, SLC39A12-AS1, SLC39A13, SLC39A14,
SLC39A3, SLC39A4, SLC39A6, SLC39A7, SLC39A8, SLC39A9, SLC3A2, SLC40A1, SLC41A1, SLC41A3, SLC41A3-AS1, SLC43A1, SLC43A2, SLC43A3, SLC44A1, SLC45A4, SLC46A3, SLC47A1, SLC48A1, SLC49A3, SLC49A4, SLC4A1AP, SLC4A2, SLC4A3, SLC4A4,
SLC4A7, SLC50A1, SLC51B, SLC52A2, SLC52A3, SLC5A3, SLC5A6, SLC60A1, SLC60A2, SLC60A2-DT, SLC66A1, SLC66A2, SLC66A3, SLC67A1, SLC67A2, SLC68A1, SLC6A12, SLC6A14, SLC6A19, SLC6A6, SLC6A8, SLC71A1, SLC71A2, SLC71A3P, SLC75A1,
SLC7A1, SLC7A11, SLC7A5, SLC7A5P1, SLC7A6, SLC7A6OS, SLC7A7, SLC7A8, SLC8A2, SLC8B1, SLC9A1, SLC9A3-OT1, SLC9A5, SLC9A6, SLC9A7P1, SLC9A8, SLC9B1, SLC9B2, SLC9D1, SLCO2B1, SLCO4A1, SLEAR, SLF1, SLF2, SLFN11,
SLFN13, SLFN5, SLIRP, SLK, SLMAP, SLTM, SLU7, SLX4IP, SLX9, SMAD1, SMAD2, SMAD3, SMAD3-AS1, SMAD4, SMAD5, SMAD6, SMAD7, SMAD9, SMAGP, SMAP1, SMAP2, SMARCA1, SMARCA2, SMARCA4, SMARCA5
